Organism: Homo sapiens
Source: TransmiR v3, ChIP-seq

Level 1: binding at a predicted promoter (12):
hsa-mir-1255b-2, hsa-mir-4530, hsa-mir-6129, hsa-mir-6846, hsa-mir-1302-3, hsa-mir-12136, hsa-mir-6859-2, hsa-mir-5191, hsa-mir-1302-10, hsa-mir-146b, hsa-mir-1231, hsa-mir-6796

Level 2: binding at a promoter supported by high-throughput data (10):
- hsa-mir-7106
- hsa-mir-4730
- hsa-mir-4721
- hsa-mir-612
- hsa-mir-6785
- hsa-mir-6859-3
- hsa-mir-4323
- hsa-mir-6854
- hsa-mir-4633
- hsa-mir-6797

Transcription factor: ZNF561 (zinc finger protein 561)
